Organism: Canis lupus familiaris
Source: Gene Ontology annotations
Aspect: molecular function
Evidence codes: IBA biological aspect of ancestor; IEA electronic annotation

Genes annotated directly (1):
- CCR7: enables, IBA; IEA

GO term: C-C motif chemokine 19 receptor activity
Combining with the C-C motif chemokine 19 (CCL19) and transmitting the signal from one side of the membrane to the other to initiate a change in cell activity.
Identifier: GO:0038117
Parent terms: is a C-C chemokine receptor activity
